GO term: positive regulation of non-canonical Wnt signaling pathway
Species: Macaca mulatta
Database: Gene Ontology annotations
Description: Any process that activates or increases the frequency, rate or extent of non-canonical Wnt-activated signaling pathway.
Identifier: GO:2000052
Synonyms: positive regulation of beta-catenin-independent Wnt receptor signaling pathway; positive regulation of non-canonical Wnt receptor signaling pathway; positive regulation of non-canonical Wnt receptor signalling pathway; positive regulation of non-canonical Wnt-activated signaling pathway
Parent terms: is a positive regulation of Wnt signaling pathway; is a regulation of non-canonical Wnt signaling pathway
Regulates: positively regulates non-canonical Wnt signaling pathway
Child terms with annotated genes: positive regulation of Wnt signaling pathway, planar cell polarity pathway (3)
Aspect: biological process
Evidence codes: IEA electronic annotation

Genes annotated directly: involved in, IEA (5):
CSNK1E, NKD1, RSPO3, SFRP1, WNT5A

Further genes annotated to more specific terms (2):
DAB2 PLEKHA4
